Organism: Homo sapiens
Source: Probes & Drugs

Targets (4):
- AMPC: biochemical pActivity 5.15
- CRHBP (corticotropin releasing hormone binding protein): biochemical pActivity 5.61
- CRHR2 (corticotropin releasing hormone receptor 2): biochemical pActivity 5.61
- FTL (ferritin light chain): biochemical pActivity 4.45

Compound: WAY-223814
